Organism: Homo sapiens
Source: miEAA, miRTarBase mature

microRNAs (82):
hsa-miR-30a-5p hsa-miR-7156-5p hsa-miR-1252-3p hsa-miR-580-3p hsa-miR-4310 hsa-miR-136-3p hsa-miR-3670 hsa-miR-4266 hsa-miR-6759-3p hsa-miR-6888-5p hsa-miR-30c-5p hsa-miR-6086 hsa-miR-7856-5p hsa-miR-6770-5p hsa-miR-203a-3p hsa-miR-4307 hsa-miR-4537 hsa-miR-4719 hsa-miR-507 hsa-miR-425-5p hsa-miR-1-3p hsa-miR-154-3p hsa-miR-539-3p hsa-miR-6511a-5p hsa-miR-30b-5p
hsa-miR-1185-2-3p hsa-miR-374a-3p hsa-miR-7151-3p hsa-miR-6830-3p hsa-miR-3975 hsa-miR-29c-3p hsa-miR-4477b hsa-miR-6499-3p hsa-miR-1827 hsa-miR-548an hsa-miR-30d-5p hsa-miR-1247-3p hsa-miR-29a-3p hsa-miR-186-5p hsa-miR-1910-3p hsa-miR-4757-5p hsa-miR-6878-3p hsa-miR-1185-1-3p hsa-miR-3612 hsa-miR-2116-5p hsa-miR-7844-5p hsa-miR-2467-3p hsa-miR-4700-3p hsa-miR-511-5p hsa-miR-6077
hsa-miR-3663-3p hsa-miR-212-5p hsa-miR-4273 hsa-miR-487a-3p hsa-miR-1301-3p hsa-miR-6516-5p hsa-miR-22-5p hsa-miR-195-5p hsa-miR-4312 hsa-miR-1253 hsa-miR-4302 hsa-miR-215-5p hsa-miR-650 hsa-miR-590-3p hsa-miR-7157-5p hsa-miR-4257 hsa-miR-651-3p hsa-miR-30e-5p hsa-miR-6739-3p hsa-miR-1296-5p hsa-miR-548v hsa-miR-29b-3p hsa-miR-455-3p hsa-miR-3910 hsa-miR-6744-3p
hsa-miR-4677-5p hsa-miR-192-5p hsa-miR-556-5p hsa-miR-1304-5p hsa-miR-377-5p hsa-miR-139-5p hsa-miR-557

microRNA set: CAND1
